cellular hyperosmotic salinity response (GO:0071475)
Mus musculus, miEAA, GO Annotations indirect mature

microRNAs (3):
- mmu-miR-124-3p
- mmu-miR-136-5p
- mmu-miR-122-5p
